microRNA: hsa-miR-320b
Species: Homo sapiens
Database: ENCORI (starBase), predicted sites supported by Argonaute CLIP-seq

Targets (2106):
AARS1, ABCA5, ABCC5, ABHD12, ABHD13, ABHD14B, ABHD2, ABHD4, ABI2, ABL1, ABL2, ABLIM1, AC000120.3, AC021087.5, AC026464.6, AC068547.1, AC068831.6, AC073508.2, AC073610.1, AC073612.1, AC091167.2, AC093323.1, AC097634.4, AC110275.1, AC118553.2,
AC244197.3, AC253536.7, ACADVL, ACAP2, ACBD3, ACOT7, ACOX1, ACSL3, ACSL4, ACTL6A, ACTN2, ACTR2, ADAM10, ADAMTS1, ADCY1, ADCY6, ADCY9, ADD1, ADGRL3, ADH5, ADIPOR1, ADNP2, ADSS2, AEBP2, AEN,
AFAP1, AFF4, AGFG1, AGO1, AGPAT4, AGPAT5, AGPS, AHCYL1, AHNAK, AHNAK2, AHR, AIDA, AIMP1, AJUBA, AK2, AK4, AKAP1, AKAP10, AKAP11, AKAP12, AKIRIN1, AKT3, AL049697.1, AL096711.2, AL121758.1,
AL139300.1, AL355312.5, AL365205.1, AL592490.1, ALB, ALCAM, ALDH2, ALKBH5, ALPK3, AMFR, AMOTL1, ANGEL1, ANKFY1, ANKMY2, ANKRD10, ANKRD13C, ANKRD17, ANKRD40, ANKRD46, ANKRD52, ANKS1A, ANKS6, ANO6, ANP32B, ANP32E,
ANTXR1, ANXA6, ANXA7, AP1G1, AP1M2, AP1S1, AP3M1, APAF1, APC, APH1A, APH1B, APLP2, APOOL, APP, APTX, ARB2A, ARF1, ARF3, ARF6, ARFIP1, ARHGAP31, ARHGAP5, ARHGEF12, ARID2, ARID4A,
ARID5B, ARIH1, ARIH2, ARK2N, ARL10, ARL2BP, ARL5A, ARL5B, ARL6IP1, ARL8B, ARMCX2, ARMCX3, ARNT, ARPC5, ARPIN, ARPP19, ARRDC3, ASF1A, ASF1B, ASH1L, ASPH, ATE1, ATF1, ATG13, ATG14,
ATL3, ATP11A, ATP11B, ATP13A3, ATP1B1, ATP1B3, ATP2A2, ATP2A3, ATP2B1, ATP2B4, ATP5IF1, ATP5MC3, ATP6AP1, ATP6V1A, ATP6V1G1, ATP8A1, ATP8B1, ATP9A, ATRN, ATRX, ATXN1, ATXN1L, AUP1, AURKB, AUTS2,
AZIN1, B3GALNT2, B4GALT5, BABAM2, BACE1, BACE2, BACH2, BAG4, BAG5, BAHD1, BAMBI, BANF1, BASP1, BAZ1A, BAZ2A, BBX, BCAP29, BCAS2, BCAT1, BCL11B, BCL2, BCL7A, BCL7B, BEND3, BEND4,
BGN, BHLHE40, BICD2, BIRC2, BIRC5, BLCAP, BLMH, BLOC1S5-TXNDC5, BLOC1S6, BMAL1, BMI1, BMP2K, BMP6, BMPR1A, BMPR2, BNIP3L, BPGM, BRD1, BRD3, BRD4, BRI3BP, BROX, BRWD3, BTAF1, BTBD3,
BTBD7, BTG1, BTN3A3, BUB3, BYSL, C12orf76, C18orf32, C19orf25, C1orf21, C21orf91, C2CD2L, C4orf46, C5orf15, C5orf22, C5orf24, C6orf62, C6orf89, C8orf88, CA12, CAB39, CABLES2, CACNB4, CACUL1, CALCOCO2, CALCRL,
CALD1, CALM3, CALU, CAMK2D, CAMK2G, CAMK2N1, CAMSAP1, CAMSAP2, CAND1, CANX, CAP1, CAPN2, CAPN7, CAPNS1, CAPRIN1, CARD8, CARHSP1, CARMIL1, CARNMT1, CASP2, CAST, CAV1, CAVIN1, CBFA2T3, CBL,
CBX1, CBX3, CBX5, CBX7, CCDC117, CCDC186, CCDC47, CCDC50, CCDC71L, CCDC82, CCDC86, CCN1, CCNA2, CCNC, CCND2, CCND3, CCNF, CCNK, CCNL2, CCNT1, CCNT2, CCR7, CCSER2, CD109, CD47,
CD59, CD70, CD74, CD93, CDADC1, CDC14B, CDC25A, CDC42BPA, CDC42SE2, CDC50A, CDCA3, CDCA7, CDH1, CDH13, CDK13, CDK17, CDK19, CDK6, CDS2, CDV3, CEBPA, CEBPD, CEBPG, CELF1, CELF2,
CELSR2, CEMIP2, CENPF, CENPU, CEP350, CEP85, CEP97, CERS6, CERT1, CETN2, CETN3, CFDP1, CFL2, CFLAR, CGA, CGGBP1, CGN, CHAMP1, CHD2, CHEK1, CHFR, CHIC1, CHML, CHMP2B, CHP1,
CHRDL1, CHST1, CHST7, CHSY1, CHURC1, CIC, CISD1, CITED2, CITED4, CKAP2, CKAP5, CLASP1, CLASP2, CLCC1, CLCN6, CLDN11, CLIP1, CLIP4, CLK1, CLN6, CLOCK, CMPK1, CMTM4, CMTR2, CNBP,
CNEP1R1, CNIH1, CNKSR2, CNKSR3, CNN2, CNOT6, CNOT6L, CNOT7, CNP, CNPY4, CNTN2, COG8, COL4A1, COPA, COPG2, COPS2, COPS7B, COQ10B, CORO1B, CORO1C, CPD, CPEB1, CPEB2, CPEB3, CPEB4,
CPLX1, CPS1, CPSF6, CPSF7, CREB1, CREB3L2, CREB5, CREBRF, CREBZF, CRIM1, CRK, CRKL, CRTC3, CRYZ, CSDE1, CSNK1A1, CSNK1E, CSNK1G3, CSRNP3, CSRP1, CTDNEP1, CTDSP1, CTDSP2, CTIF, CTNNAL1,
CTNNB1, CTPS1, CTSB, CTSK, CTTNBP2NL, CUTC, CUX1, CWF19L1, CXCL12, CXCL2, CXCL5, CYB561D1, CYFIP2, CYLD, CYP1B1, CYRIB, CYSTM1, CYTH1, CYTH3, DAB2, DAG1, DAGLA, DAP, DARS2, DAZAP1,
DBN1, DBNDD1, DBNL, DCAF5, DCAF6, DCAF7, DCBLD2, DCK, DCP1A, DCP2, DCTN3, DCTN4, DCTN5, DCTN6, DCUN1D1, DCUN1D4, DDI2, DDT, DDX21, DDX3X, DDX51, DDX54, DDX6, DENND11, DENND1A,
DENND2B, DESI2, DFFA, DGKQ, DHX15, DIAPH1, DICER1, DIP2A, DIP2C, DKK1, DLD, DLG1, DLX1, DMXL1, DNAJA2, DNAJB14, DNAJB5, DNAJB6, DNAJB9, DNAJC13, DNAJC24, DOT1L, DPM2, DPP8, DPP9,
DPY19L4, DPYSL2, DPYSL3, DR1, DSCC1, DSN1, DUS4L-BCAP29, DUSP16, DUSP3, DUSP4, DUT, DYNLT3, DYRK2, E2F1, E2F3, E2F7, EAF1, EBAG9, ECHDC1, ECT2, EDIL3, EEA1, EEF1A1, EEF2K, EEIG1,
EFCAB14, EGFR, EHD1, EIF2AK1, EIF2B1, EIF2S3, EIF4B, EIF4E, EIF4EBP2, EIF4ENIF1, ELF2, ELK4, ELL2, ELOVL2, ELP3, EMB, EMILIN2, EML4, EMP1, ENAH, ENO1, ENTPD1, ENTPD4, ENTPD7, EOGT,
EPC2, EPHA4, EPM2AIP1, EPN2, EPS15, EPS8L2, ERBIN, ERC1, EREG, ERG, ERGIC1, ERLIN1, ERN1, ERRFI1, ESM1, ESYT2, ETF1, ETFA, ETNK1, ETS1, ETV1, ETV5, EXD2, EXOC7, EYA3,
EZR, F3, FAABTP, FADS1, FADS2, FAF2, FAIM2, FAM107B, FAM13A, FAM169A, FAM177A1, FAM199X, FAM217B, FAM241A, FAM89A, FAM91A1, FANCF, FAR1, FAS, FAT1, FBN2, FBXL5, FBXO28, FBXO30, FBXO33,
FBXO42, FBXO45, FBXW11, FBXW7, FEM1B, FEM1C, FGD4, FGF2, FGFR1, FGFR1OP2, FGFR3, FHIP2A, FIGN, FJX1, FKBP14, FKBP1A, FKBP5, FLNC, FLRT3, FLT1, FMNL2, FMR1, FN1, FNBP4, FNDC3B,
FNIP1, FNIP2, FNTA, FOXC1, FOXJ3, FOXK2, FOXN3, FOXO1, FOXP1, FRAT2, FRMD4A, FRMD6, FRS2, FSTL1, FTL, FUBP1, FUS, FUT4, FUT9, FXR1, FYN, FYTTD1, FZD3, FZD4, FZD5,
FZD6, GAA, GAB1, GABBR2, GABPB2, GABRA1, GABRB2, GABRG2, GALNT1, GALNT10, GAN, GARRE1, GAS2L3, GAS6, GASK1B, GATA2, GATAD1, GATD3, GCLC, GCNT2, GCNT3, GCNT4, GDA, GFPT1, GFPT2,
GGA3, GHITM, GIMAP6, GIT2, GJC1, GLCCI1, GLRA3, GLRX5, GLS, GLUD1, GLUL, GLYR1, GMCL1, GMFB, GNA12, GNA13, GNAI1, GNAI2, GNAQ, GNB3, GNB4, GNG12, GNPDA1, GNPDA2, GNS,
GOLGA1, GOLGA3, GOLGA4, GOLGA5, GOLM1, GOLM2, GOLPH3, GOLT1B, GOPC, GPALPP1, GPCPD1, GPD1L, GPD2, GPHN, GPHRA, GPM6A, GPM6B, GPR107, GPR137B, GPR180, GPRC5B, GPRIN3, GRAMD4, GRB10, GREB1,
GRIA1, GRPEL2, GSPT1, GSR, GTF2A1, GTF3C4, GTPBP1, GTPBP2, GTPBP8, GTSE1, GXYLT1, GYS1, H2AZ1, H2AZ2, H4C14, H4C15, HACD2, HACD3, HADHB, HAND1, HAUS3, HBEGF, HDGF, HEATR6, HECA,
HECTD1, HELLS, HELZ, HERPUD1, HEY1, HGSNAT, HHIP, HIC1, HIC2, HIF1A, HIF1AN, HIPK1, HIPK2, HIPK3, HIVEP1, HIVEP2, HLTF, HMG20A, HMG20B, HMGA2, HMGB1, HMGB2, HMGCR, HMGN3, HNRNPA2B1,
HNRNPC, HNRNPF, HNRNPH1, HNRNPH2, HNRNPLL, HNRNPU, HOXA10, HOXA11, HOXB7, HOXD1, HP1BP3, HPS5, HS2ST1, HS6ST2, HSF2, HSPA4, HSPH1, HTATIP2, HTD2, HTR2A, IBA57, IDS, IFNAR1, IFT80, IGF1R,
IGF2BP1, IGF2BP3, IGFBP3, IGFBP5, IL1RAP, IL6R, IL6ST, ILF3, IMPA1, IMPACT, ING5, INO80D, INPP5F, IP6K1, IPO5, IPO7, IQGAP1, IQSEC1, IREB2, IRF2, ITCH, ITGA1, ITGA2, ITGB1, ITGB5,
ITGB8, ITPKB, ITPRID2, ITPRIPL2, ITSN2, JADE1, JAK3, JAM3, JCAD, JMJD1C, JMY, JPT2, KALRN, KANK1, KANK2, KANSL3, KAT6A, KBTBD2, KBTBD6, KCNAB2, KCNN2, KCTD12, KCTD3, KDM1B, KDM2A,
KDM5A, KDM5C, KIAA0408, KIAA0930, KIAA1549, KIAA1549L, KIAA1671, KIAA1958, KIF14, KIF18B, KIF23, KIF26A, KIF2C, KIF3A, KIF3B, KIF5C, KITLG, KLC1, KLF12, KLF3, KLF7, KLF9, KLHL15, KLHL20, KLHL36,
KMT2C, KMT2E, KMT5A, KMT5B, KPNA1, KPNA3, KPNA6, KPNB1, KRAS, KREMEN1, KRIT1, KRR1, LAMA4, LAMP1, LAMP2, LANCL1, LAPTM4A, LARP4, LATS1, LBR, LCOR, LDB2, LDB3, LDLR, LDLRAP1,
LEMD3, LETMD1, LGALS8, LGMN, LIFR, LIMA1, LIMCH1, LIMK1, LIN28A, LIN7C, LIX1L, LMBR1, LMBRD1, LMNA, LMNB2, LMO3, LNPEP, LNPK, LONRF2, LPIN2, LPL, LRATD2, LRCH4, LRP11, LRP12,
LRP6, LRRC58, LRRC8A, LRRFIP1, LRWD1, LSM11, LTAP1, LUC7L, LUC7L2, LYN, LYPD3, LYSMD3, LZTFL1, MAFG, MAGEB1, MAGI1, MAGT1, MAN1A1, MANEA, MANF, MAP1B, MAP3K1, MAP3K2, MAP3K20, MAP3K4,
MAP3K7, MAP4, MAP9, MAPK1, MAPK1IP1L, MAPK8IP3, MAPKAPK2, MAPKAPK3, MAPRE2, MARCHF6, MARCKS, MAST4, MASTL, MAT2A, MATCAP2, MAVS, MAX, MBD1, MBD2, MBD3, MBD4, MBIP, MBNL1, MBNL3, MBP,
MCAT, MCL1, MCM3, MCMBP, MDK, MDM2, MEAK7, MECP2, MED1, MED13, MED21, MED28, MED6, MEF2C, MEF2D, MEGF8, MEGF9, MEPCE, METAP2, METTL16, METTL23, MEX3A, MEX3B, MEX3C, MFN1,
MFN2, MGA, MGAT1, MGAT4A, MGAT4B, MGRN1, MIB1, MID1IP1, MIDEAS, MIER1, MIER3, MIMS2, MINDY2, MINDY3, MINPP1, MIOS, MIPOL1, MKLN1, MKRN1, MLEC, MLF1, MLLT3, MMAB, MMD, MMP14,
MMP16, MMUT, MNT, MOB4, MON2, MORC3, MOSMO, MOSPD2, MPDU1, MPZL2, MRFAP1, MRPL11, MRPL19, MRPL35, MRPL42, MRPL49, MRPS10, MRPS11, MRPS25, MRS2, MRTO4, MSANTD4, MSH2, MSH6, MSI2,
MSL2, MSMO1, MSRB3, MSX1, MTAP, MTCL2, MTDH, MTF1, MTF2, MTFR1, MTG2, MTMR2, MTMR9, MTO1, MTPAP, MTURN, MTX3, MUL1, MXD1, MXI1, MYEF2, MYH10, MYL12A, MYL12B, MYLK,
MYO1C, MYO6, MYOF, MYRF, MYSM1, MZT1, N4BP1, NAA20, NAA25, NAA30, NAA50, NAB1, NABP1, NAMPT, NAP1L1, NAP1L5, NAPB, NCBP1, NCK1, NCLN, NCOA1, NCOA3, NCOA4, NCOA7, NCOR1,
NCSTN, NDEL1, NDRG1, NDRG3, NDUFA10, NDUFS1, NEBL, NECAP1, NECTIN3, NEK7, NELL2, NEMP1, NF1, NFAT5, NFATC2IP, NFATC3, NFE2L3, NFIA, NFIB, NFKB1, NGRN, NHLRC2, NIN, NIP7, NIPA1,
NIPA2, NKAIN2, NKIRAS2, NKX2-4, NKX3-2, NLK, NOG, NOLC1, NONO, NPAS2, NPAT, NPC1, NPHP3-ACAD11, NR1D2, NR2C2, NR2F2, NR3C1, NR4A2, NR4A3, NRCAM, NRIP1, NRN1, NRP2, NSD3, NSL1,
NSMF, NSUN2, NT5DC3, NTN4, NTRK3, NUCKS1, NUDCD3, NUDT15, NUDT21, NUDT5, NUFIP2, NUMB, NUP160, NUP214, NUP54, NXT2, OAT, OAZ1, OAZ2, OCIAD1, OGT, OLA1, OLFM1, OLR1, ONECUT2,
ORMDL1, OSBPL3, OSBPL8, OSTC, OTUD1, OTUD4, OTULIN, P2RX5-TAX1BP3, PABPC4L, PACS1, PAFAH1B1, PAG1, PAK1, PAK2, PALLD, PALM2AKAP2, PALS1, PAN3, PANK3, PANX1, PAPOLA, PAPSS2, PAQR4, PAQR5, PARD3B,
PARP14, PARP4, PBRM1, PBX1, PBX3, PBXIP1, PCBP1, PCBP2, PCDH20, PCDHA1, PCDHA10, PCDHA11, PCDHA12, PCDHA13, PCDHA2, PCDHA3, PCDHA4, PCDHA5, PCDHA6, PCDHA7, PCDHA8, PCDHA9, PCDHAC1, PCDHAC2, PCDHGA1,
PCDHGA10, PCDHGA11, PCDHGA12, PCDHGA2, PCDHGA3, PCDHGA4, PCDHGA5, PCDHGA6, PCDHGA7, PCDHGA8, PCDHGA9, PCDHGB1, PCDHGB2, PCDHGB3, PCDHGB4, PCDHGB5, PCDHGB6, PCDHGB7, PCDHGC3, PCDHGC4, PCDHGC5, PCGF3, PCGF5, PCLAF, PCMTD1,
PCNP, PCNX4, PCSK6, PCSK9, PDAP1, PDCD4, PDCL, PDE12, PDE2A, PDE4D, PDE5A, PDE7A, PDE8B, PDF, PDGFA, PDIA5, PDLIM1, PDLIM5, PDS5A, PDS5B, PDSS1, PDXK, PDZD8, PEA15, PEAK1,
PEG10, PFKFB3, PFN1, PGK1, PHACTR2, PHC3, PHF13, PHF14, PHF2, PHF6, PHLDA1, PIGM, PIGN, PIGS, PIK3C2A, PIK3CD, PIK3R1, PIKFYVE, PINX1, PIP5K1A, PKN2, PLAG1, PLAGL1, PLAGL2, PLAUR,
PLBD2, PLCXD3, PLEK, PLEKHO1, PLK2, PLS3, PLSCR3, PLSCR4, PLXNA2, PLXND1, PMEPA1, PMP22, PNMA1, PNMA2, PNN, PNPLA8, PNPO, PNRC2, PODXL, POFUT1, POGK, POGZ, POLE3, POLE4, POLR1B,
POLR2H, POLR2K, POM121, POU2F1, POU3F2, POU4F1, PPA1, PPDPF, PPHLN1, PPM1B, PPM1F, PPM1H, PPM1L, PPP1CB, PPP1R12A, PPP1R3D, PPP1R8, PPP2CA, PPP2R1B, PPP2R2C, PPP3CA, PPP3R1, PPP4R3B, PPP6C, PPP6R2,
PPTC7, PRC1, PRDM1, PRDX6, PRELID3B, PREX2, PRKAA2, PRKAB2, PRKACB, PRKAG2, PRKAR1A, PRKCB, PRKD3, PRKDC, PRP4K, PRR11, PRR13, PRR14L, PRRC2C, PRRG1, PRSS23, PRTFDC1, PRTG, PSD3, PSEN1,
PSMD11, PSMD7, PSMG2, PTBP3, PTEN, PTGES3, PTGFRN, PTGS1, PTK2B, PTPN12, PTPN13, PTPRB, PTPRC, PTPRG, PTPRJ, PTPRK, PTX3, PUM1, PUM2, PURA, PURB, PWWP2A, PYGO2, QKI, QSER1,
QTRT2, RAB10, RAB11A, RAB11FIP2, RAB14, RAB21, RAB23, RAB29, RAB2A, RAB3C, RAB3D, RAB3GAP2, RAB3IP, RAB5B, RAB7A, RAB8A, RAB8B, RABL3, RAC1, RACGAP1, RAD18, RAD21, RAD23B, RAD51AP1, RAI2,
RALA, RALGAPB, RALGPS2, RANBP2, RAP1A, RAP2A, RAP2B, RAP2C, RAPGEFL1, RAPH1, RARG, RASA1, RASA2, RASAL2, RASSF8, RBBP5, RBBP6, RBFOX1, RBFOX2, RBM12, RBM26, RBM39, RBM47, RBM5, RBM7,
RBMS1, RBMS2, RBMXL1, RBPJ, RC3H1, RC3H2, RCC2, RCN2, RCOR1, RECK, REEP3, REEP5, RELT, RETREG2, RETREG3, REV3L, RFWD3, RGCC, RGMB, RGS5, RHOBTB3, RHOG, RIC8B, RIF1, RIMOC1,
RIMS4, RIOK3, RIT1, RLIM, RMDN3, RMND5A, RNASEL, RND3, RNF103, RNF11, RNF114, RNF138, RNF141, RNF144A, RNF149, RNF185, RNF20, RNF217, RNF26, RNF34, RNF38, RNMT, RO60, ROCK2, RORA,
RP2, RPL17-C18orf32, RPP14, RPS6KA3, RREB1, RRM2B, RRP1B, RSBN1, RSBN1L, RSF1, RSL1D1, RTF1, RTKN, RTL6, RTN3, RUFY2, RUNX1, RUNX1T1, RXRA, RYBP, S100A10, S1PR1, SAMD4A, SAP30, SAR1B,
SARAF, SART3, SASH1, SBDS, SCAF11, SCAMP1, SCAPER, SCARB2, SCD, SCFD1, SCN1B, SCN2A, SCOC, SCRN1, SCYL2, SDC2, SDC4, SDCBP, SDHA, SDHD, SEC14L1, SEC14L5, SEC16A, SEC22C, SEC24D,
SEC62, SECISBP2L, SEL1L, SELENOF, SELENON, SELENOS, SELENOT, SEMA3A, SEMA3C, SEMA6A, SEPTIN10, SEPTIN11, SEPTIN2, SEPTIN6, SEPTIN7, SEPTIN9, SERBP1, SERINC1, SERINC3, SERPINE1, SERPING1, SERTAD2, SERTAD4, SESN3, SESTD1,
SET, SETX, SF3A1, SF3A3, SFPQ, SFRP1, SFT2D1, SFXN1, SFXN5, SGCE, SGK1, SGMS1, SGMS2, SGPL1, SGTB, SH2B3, SH3BP4, SH3GL1, SH3GLB1, SH3KBP1, SHANK3, SHCBP1, SHMT1, SHPRH, SHTN1,
SIAH2, SIN3A, SIN3B, SIRPA, SIX1, SKAP2, SKIC8, SLC10A3, SLC11A2, SLC15A4, SLC16A1, SLC16A6, SLC17A5, SLC23A2, SLC25A14, SLC25A36, SLC26A2, SLC2A12, SLC2A13, SLC2A3, SLC2A4RG, SLC30A7, SLC30A9, SLC35A1, SLC35A5,
SLC35B4, SLC35F6, SLC36A1, SLC38A1, SLC38A2, SLC38A7, SLC39A10, SLC39A14, SLC39A9, SLC44A1, SLC4A7, SLC50A1, SLC5A3, SLC6A6, SLC6A8, SLC71A1, SLC7A1, SLC7A11, SLC7A2, SLC8A1, SLC9A1, SLC9A2, SLC9A6, SLFN5, SLITRK3,
SLK, SMAD4, SMAD5, SMAP1, SMARCA1, SMARCA2, SMARCAD1, SMARCAL1, SMARCC1, SMARCD1, SMARCD2, SMARCE1, SMC5, SMC6, SMG1, SMIM13, SMIM15, SMNDC1, SMOC1, SMURF2, SMYD4, SNAP29, SNAP47, SNED1, SNIP1,
SNRNP27, SNRPN, SNTB1, SNTB2, SNX16, SNX30, SNX4, SOAT1, SOBP, SOCS4, SOCS5, SOD2, SON, SORL1, SOS2, SOWAHC, SOX2, SOX4, SOX7, SOX9, SP1, SP100, SPARC, SPCS2, SPCS3,
SPIN4, SPINT2, SPOPL, SPRED1, SPRY4, SPTLC2, SPTSSA, SRD5A1, SREK1, SREK1IP1, SRF, SRGAP1, SRGAP2, SRP19, SRPK1, SRPRA, SRPX, SRRM4, SRSF11, SRSF2, SRSF6, SRSF7, SRXN1, SS18, SSR1,
SSX2IP, STAG2, STAMBP, STARD3NL, STARD4, STARD7, STAT3, STAU1, STC1, STEAP2, STK26, STK38, STK38L, STK4, STK40, STOM, STOX2, STUB1, STX2, STX3, STX7, STXBP1, SUB1, SUCLA2, SUGT1,
SUN1, SUPT16H, SURF4, SUSD6, SUZ12, SWAP70, SYDE1, SYNCRIP, SYNE3, SYNGR2, SYNM, SYT1, SYT11, SYTL4, TAB2, TACC1, TAF2, TAF5, TAF7, TANC2, TAOK1, TARDBP, TASOR, TASOR2, TAX1BP3,
TBC1D13, TBC1D20, TBC1D24, TBC1D4, TBL1XR1, TBX3, TCEA1, TCEAL8, TCF3, TCF4, TCIRG1, TDG, TDP1, TEAD1, TENT4B, TENT5A, TENT5C, TET1, TET2, TET3, TEX261, TFAM, TFDP2, TFRC, TGFBR1,
TGFBR2, TGIF2, TGOLN2, THAP12, THBD, THRAP3, THUMPD1, THUMPD3, TIGAR, TIMELESS, TIMM10B, TIMMDC1, TIMP2, TIMP3, TIPARP, TIPRL, TJAP1, TK2, TLE4, TLK1, TM4SF4, TM7SF3, TMBIM1, TMBIM6, TMED10,
TMED7, TMED8, TMEM106B, TMEM123, TMEM138, TMEM144, TMEM14C, TMEM167A, TMEM167B, TMEM182, TMEM184B, TMEM192, TMEM230, TMEM245, TMEM250, TMEM254, TMEM256, TMEM256-PLSCR3, TMEM268, TMEM43, TMEM45A, TMEM47, TMEM59, TMEM64, TMEM70,
TMEM98, TMEM9B, TMOD3, TMPO, TMPRSS2, TMTC3, TMX3, TMX4, TNFRSF1A, TNFRSF21, TNFSF9, TNKS, TNKS2, TNPO1, TNPO2, TNRC6A, TNRC6B, TNRC6C, TNS1, TOM1L1, TOMM6, TOMM70, TOP2A, TOR1AIP2, TOX4,
TP53INP1, TPBG, TPD52, TPD52L2, TPM1, TPM4, TRA2B, TRAF7, TRAM1, TRANK1, TRAP1, TRAPPC1, TRAPPC6B, TRAPPC8, TRIAP1, TRIM14, TRIM2, TRIM24, TRIM33, TRIM36, TRIM41, TRIM44, TRIM52, TRIM59, TRIM8,
TRIOBP, TRIP11, TRNP1, TRNT1, TRRAP, TSC1, TSC22D3, TSC22D4, TSHZ1, TSN, TSPAN3, TSPAN31, TSPAN5, TSPYL1, TSPYL4, TTBK2, TTC28, TTC5, TTL, TTLL7, TUBA1A, TUBA1B, TUSC3, TXLNA, TXNDC5,
TXNIP, TXNRD1, U2SURP, UAP1, UBA6, UBE2B, UBE2D1, UBE2D3, UBE2E2, UBE2H, UBE2J1, UBE2O, UBE2Q1, UBE2Q2, UBE2V2, UBE2W, UBE2Z, UBE3C, UBFD1, UBN2, UBP1, UBR1, UBR3, UBXN4, UFM1,
UGCG, UGT8, UHMK1, ULK1, UMPS, UNG, UNKL, UPF1, USB1, USP12, USP14, USP25, USP34, USP46, USP5, USP6NL, UTP23, VAMP3, VAMP4, VCL, VCPIP1, VDAC1, VDR, VGLL4, VHL,
VIM, VLDLR, VMA21, VMP1, VPS13A, VPS35, VPS35L, VPS36, VPS37B, VPS4B, WAC, WASF2, WBP2, WDFY1, WDR1, WDR26, WDR76, WDR82, WDR89, WDTC1, WIPF2, WLS, WNK1, WNT9A, WRNIP1,
WSB1, WTAP, WWTR1, XBP1, XIAP, XIRP1, XPNPEP3, XPO1, XPO7, XRCC5, XRN1, YAP1, YES1, YIPF5, YIPF6, YOD1, YPEL2, YTHDF1, YTHDF3, YWHAE, YWHAG, YWHAH, YWHAQ, YWHAZ, ZBED4,
ZBED6, ZBTB10, ZBTB18, ZBTB33, ZBTB34, ZBTB37, ZBTB38, ZBTB39, ZBTB4, ZBTB40, ZBTB44, ZBTB5, ZBTB7A, ZC3H11A, ZC3H12C, ZC3H13, ZC3H4, ZC3H7B, ZCCHC14, ZCCHC2, ZCCHC24, ZCCHC8, ZDHHC9, ZFHX3, ZFHX4,
ZFP1, ZFP36L1, ZFP36L2, ZFP91, ZFPM2, ZFY, ZFYVE16, ZFYVE9, ZHX1, ZHX3, ZIC2, ZMAT1, ZMAT3, ZMYM4, ZMYM5, ZNF106, ZNF107, ZNF117, ZNF138, ZNF146, ZNF200, ZNF207, ZNF22, ZNF221, ZNF254,
ZNF257, ZNF264, ZNF267, ZNF275, ZNF280B, ZNF280C, ZNF281, ZNF287, ZNF292, ZNF33A, ZNF346, ZNF362, ZNF460, ZNF462, ZNF493, ZNF507, ZNF566, ZNF587, ZNF609, ZNF626, ZNF652, ZNF664, ZNF704, ZNF714, ZNF730,
ZNF780A, ZNF805, ZNF91, ZRANB2, ZSCAN32, ZSWIM6
